Organism: Homo sapiens
Source: Harmonizome dataset DISEASES Text-mining Gene-Disease Association Evidence Scores
Set type: disease
Association: gene-disease associations from automated text-mining of biomedical literature
Measurement: association by text-mining

Genes (66):
- SCN5A (sodium voltage-gated channel alpha subunit 5)
- HCN4 (hyperpolarization activated cyclic nucleotide gated potassium channel 4)
- HCN2 (hyperpolarization activated cyclic nucleotide gated potassium and sodium channel 2)
- HCN1 (hyperpolarization activated cyclic nucleotide gated potassium channel 1)
- SAMD8 (sterile alpha motif domain containing 8)
- CA5B (carbonic anhydrase 5B)
- HCN3 (hyperpolarization activated cyclic nucleotide gated potassium channel 3)
- TBX3 (T-box transcription factor 3)
- CYP27B1 (cytochrome P450 family 27 subfamily B member 1)
- RGS6 (regulator of G protein signaling 6)
- PODXL (podocalyxin like)
- MSTO1 (misato mitochondrial distribution and morphology regulator 1)
- RCAN2 (regulator of calcineurin 2)
- SLC22A16 (solute carrier family 22 member 16)
- RANGRF (RAN guanine nucleotide release factor)
- KCNA4 (potassium voltage-gated channel subfamily A member 4)
- TBX5 (T-box transcription factor 5)
- FBXL15 (F-box and leucine rich repeat protein 15)
- NPPA (natriuretic peptide A)
- NECTIN1 (nectin cell adhesion molecule 1)
- NBPF10 (NBPF member 10)
- ADO (2-aminoethanethiol dioxygenase)
- ANK2 (ankyrin 2)
- MBD1 (methyl-CpG binding domain protein 1)
- AADACL3 (arylacetamide deacetylase like 3)
- CAV3 (caveolin 3)
- THBS4 (thrombospondin 4)
- GJA5 (gap junction protein alpha 5)
- GJA1 (gap junction protein alpha 1)
- MYH6 (myosin heavy chain 6)
- RCAN1 (regulator of calcineurin 1)
- CACNA1G (calcium voltage-gated channel subunit alpha1 G)
- ACOT13 (acyl-CoA thioesterase 13)
- GRHL1 (grainyhead like transcription factor 1)
- RGS4 (regulator of G protein signaling 4)
- IGHV1-2 (immunoglobulin heavy variable 1-2)
- TRPM7 (transient receptor potential cation channel subfamily M member 7)
- PCLAF (PCNA clamp associated factor)
- HSPA9 (heat shock protein family A (Hsp70) member 9)
- PER1 (period circadian regulator 1)
- ARID1A (AT-rich interaction domain 1A)
- TP73 (tumor protein p73)
- IGLV2-14 (immunoglobulin lambda variable 2-14)
- IGLV2-8 (immunoglobulin lambda variable 2-8)
- RYR2 (ryanodine receptor 2)
- SLC6A7 (solute carrier family 6 member 7)
- PITX2 (paired like homeodomain 2)
- CILK1 (ciliogenesis associated kinase 1)
- FOXO4 (forkhead box O4)
- HDAC3 (histone deacetylase 3)
- INA (internexin neuronal intermediate filament protein alpha)
- CA1 (carbonic anhydrase 1)
- CCNA2 (cyclin A2)
- SCN3A (sodium voltage-gated channel alpha subunit 3)
- HBE1 (hemoglobin subunit epsilon 1)
- SCN8A (sodium voltage-gated channel alpha subunit 8)
- GATA4 (GATA binding protein 4)
- KL (klotho)
- ANK1 (ankyrin 1)
- PPT1 (palmitoyl-protein thioesterase 1)
- MLX (MAX dimerization protein MLX)
- ERAS (ES cell expressed Ras)
- MPIG6B (megakaryocyte and platelet inhibitory receptor G6b)
- KCNQ1 (potassium voltage-gated channel subfamily Q member 1)
- PER2 (period circadian regulator 2)
- DLL1 (delta like canonical Notch ligand 1)

Set: sinoatrial node disease
A heart conduction disease that is characterized by dysfunction of the impulse-generating (pacemaker) tissue located in the right atrium of the heart which generates normal sinus rhythm. (Human Disease Ontology, DOID_0050824)
